Organism: Homo sapiens
Source: miEAA, NPInter mature

microRNAs (1):
- hsa-miR-1229-3p

microRNA set: BET1L
